Experiment (factor, PMID, method, cell type, species): FOXM1 26100407  CHIPSEQ HEK293FLPIN
Species: Homo sapiens
Database: ChEA3, literature ChIP-seq library
Content: genes bound by the factor in one published ChIP-seq study

Putative targets (1801):
SPTBN1, MEMO1, WASHC4, TMEM237, ZNF219, ITGB1, PRDM14, PIK3IP1, ADK, CARD11, OSBPL1A, RAP2B, CNOT8, CENPL, SAV1, H2BC5, PRRT2, RREB1, POU2F1, KIAA1328, IER5, TANC1, CRYBG1, TUT1, PRDM10,
GPBP1L1, ANKRD30BL, SLC23A2, SPRED1, SGPP2, SOX21, AXIN1, ALDOA, GREM2, DCTD, MIR762, MCOLN3, PAG1, ATF6, PLIN2, KCNK18, DIAPH3, TTLL6, DHX40P1, ASPH, RPS19, CDC25B, CIBAR2, AP2S1, SNORA3B,
HULC, FZD8, RBM17, KAT6B, RCC1, EML1, CYP20A1, WDR77, ALX1, RDX, TMED5, PBX3, ZRANB1, RLF, TFPI, FILIP1, CDC42EP1, FAAH, ZNF839, DDX3X, POC1A, SLC9A6, HMGN4, PTPRU, SOX2-OT,
F11R, ASCL4, BMPER, KIFAP3, ENO1, CDYL2, MCUR1, ZCCHC7, GGA3, ZNF165, RPS19BP1, SPINT2, ZBTB7B, PRDM13, HECTD1, TCF12, CWC22, GLI3, TXNIP, MRO, SH2D4A, DACT1, ZKSCAN2, METTL13, PRKCQ,
UGCG, NPPB, CREM, MAP2K6, SLC35D1, TP53BP2, KDM4B, ST6GALNAC3, NUAK1, EPHA4, ZNF143, WDR26, DRC8, KLF6, MNX1, DOCK7, HDGF, P4HB, DCBLD2, BTBD19, SGIP1, ATP6AP1L, NRXN3, OLIG3, PLEKHG6,
BMI1, EMILIN3, COL6A1, TTC9C, KCNC4, IL17F, GEMIN7, NCOA2, ATXN7L2, MTFP1, MAP3K14, ZBTB10, LIN28B, CYP51A1, RNU11, TAMALIN, SNORA74A, RCN3, LRRC37A3, DENND4A, OXCT1, STX11, DISP1, SYBU, KREMEN1,
ZMYND8, SNORD1C, CACYBP, NEK2, RIC8B, PI4K2A, BASP1, PTPRK, PNRC2, LMX1B, CBX6, FOSB, NSMCE4A, ZNF688, ARHGAP5, PNMA8B, LOXL1, ARRDC4, OR4D9, SMARCD1, EFNA3, PIP4K2A, PTPN21, ID3, TMEM18,
GFRA3, H4C8, FBXL14, LNPK, SMOC1, SRGN, FBXO11, DACH1, ZNF395, KCNC2, OSR2, POU3F3, HAND1, ACTN4, PIGH, HEPHL1, KCTD1, SLC7A10, LINC01816, ECH1, FBXO31, FH, GPAM, PCK1, ATL2,
TCF3, NFATC2IP, GOLGA8A, ADAM12, SIGLEC16, ANKRD33B, ZNF786, CYP27A1, MAP4K3, SGCA, POLR2A, EPC2, PAFAH1B1, EVX2, ARID2, FOXO3, MLLT10, OPTC, COBLL1, OPA3, FMN1, FBXO16, POLK, ROR1, WWTR1,
MAPK1, FOSL2, IKZF2, RSPO3, PPM1B, JUND, RAB13, TUBB2A, DCLK3, BTN2A1, TBCA, SOX5, EXOC4, MED4, GREB1L, ZNF703, DNAJB12, CEP120, CALML3, MYO5B, VIM, CEP70, RGMB, COG1, SEMA3A,
MAML2, LYPD3, TMTC4, FOXN4, TK2, RFWD3, SUPT7L, CLIP1, METTL15, RAB11A, CERKL, SNORD68, MAD1L1, MST1P2, EPB41L5, NBAS, PHF3, MAT2A, RDH10, MCOLN2, EZH2, POLR3E, XRCC4, TMEM102, ZNF771,
ZNF48, LGALS3, SCAF8, FGL1, CASTOR1, SNTG1, TMEM69, THSD4, YEATS4, IRF2BP2, TBX4, SYT4, YTHDF2, EXOC7, FRAT2, TPD52, CTDSPL, ERCC1, GCLM, ATAD3A, FAM76A, SEPHS1, FAM135A, PIK3R1, GRIP1,
CHRNB4, LHX2, RRM2, VEZF1, DYNLL1, TMEM255A, LEPROT, PA2G4P4, SKOR1, TRIB2, GPR39, RPRML, CSNK1A1L, B4GALT4, CEMIP, GPR12, TIMM50, NDC1, EXOC6B, ECI2, CYP2B7P, IER2, CALM3, CROCCP3, MNT,
MAPK4, SACK1E, AZIN2, BBOX1, NSUN3, SUPT3H, ABHD12B, GAL, HECTD2, SLC6A6, ATR, ZNF787, ETAA1, CXCL12, TFAP2A, ZNF629, TNRC18, SCRN1, SNHG5, RAD51B, ORMDL1, XIST, SLC22A4, ATP6V1C1, FUBP1,
MSL2, SMC3, HCRTR2, NANOS2, GALNT7, CALCOCO1, CD2AP, SYNDIG1, SOX13, CHD3, MIR648, TMEM205, CORO2B, GOPC, EEA1, MKX, KCTD3, FKBP2, TBCC, ATP1A1, SHF, NSUN4, CLDN4, SLC14A2, MIR548F2,
MITF, TLE3, NSMCE2, MIR26B, TMBIM4, PSEN1, STAT5B, ICA1, IGFLR1, EBF2, HHEX, RAD54L2, MIR194-1, HCCAT5, ADRA1D, LMNB1, IARS2, TRIM36, SDK1, RGS16, SCAF11, EML4, DESI2, ASCC1, ROBO2,
BORCS5, EPHB4, TSPAN5, ZNF391, ZNF552, GRB7, SLC2A3, FAM156A, FMNL2, SH3GL3, SPHK2, RBM26, ABT1, KIF11, LAMC1, ANP32E, ZNF646, DDX20, CLINT1, SCRT1, GBX2, GMEB2, TARS2, MEX3B, SLC39A11,
LINGO1, ETS1, RNF43, MAP3K4, TMEM132B, EPS8, SLC47A1, HMGB2, KHDC1L, GFPT1, PDZRN4, CD83, ANKRD6, MIR191, CAPNS1, RAB34, APP, FGGY, TSLIG1, PDCD4, CHD2, HFM1, COG2, ECHDC2, RCOR1,
LIPT2, CHD8, TRNAU1AP, RCOR3, DDIT4, LIM2, AP5M1, ATP23, UBE2Q2P1, CCDC63, RHBDL3, DLEC1, PGRMC2, USP1, PIGB, PSTPIP1, GPATCH8, PTPRO, ZSWIM6, GUCY2D, CPNE8, TMEM174, LRP2, BZW1, ARHGEF16,
ZNF639, C20orf204, ZC3H7A, FANCL, LGR5, STT3B, TSPAN15, AFAP1, EIF3A, SALL1, GPX5, DDX59, UNC5B, TRIB1, DDX11, TRIO, PHF12, DNAH14, MVB12B, BTG1, MIR548N, EMP3, SETBP1, TRPC7, GABARAPL2,
SLC2A1, ELF3, TBX18, NBPF14, AKAP11, LPCAT3, SUZ12P1, BAZ2A, CKAP5, TAGLN2, SETD1A, OSBPL5, NPTN, CITED2, TMEM107, DMAP1, TXLNG, STIL, GAP43, SLC25A3, CARMIL1, COMMD3, ANKRD29, MIR1469, GATA3,
RBMS3, SAMD11, TMEM160, ZNF524, KLF9, EPC1, NUFIP1, TMEM72, GTF2B, PKM, ZNF518B, H2BC21, BCL3, LETM1, PER1, DNAJC11, PEX2, CDC42SE2, DCAF8, NMT1, HNRNPR, RNFT2, CLSTN1, EFNA1, POU4F1,
HOXD11, AHCYL1, PTPN14, OR1F1, ELOVL2, MATN4, MIR548C, SRGAP3, TBX15, DERL1, GAB1, CCDC85A, LGALS8, FRMD1, HHAT, ARID1A, ASCC3, TBC1D9, FNIP2, THEM4, HADH, SPTB, MYC, ARHGEF11, PLA2G4C,
SLITRK5, SGMS1, UNC5C, CDK19, ELOVL5, CLDN14, PDE6D, PTMS, LSS, VGLL4, RBCK1, RASGEF1B, RPS26, OR6S1, POMP, EXT1, CDH2, STK35, CDC42BPA, TMC7, MAP9, FOXH1, RASSF9, CAMKK1, BCL9,
MIR301B, TPTE2P1, TMTC1, ILF2, PCBD2, MSI2, NOCT, RNF215, FZD4, MN1, TSPYL4, ZNF33B, CELSR3, UACA, ECE1, AGBL5, SOX9, ANKFY1, MIR604, YARS1, TMEM181, PAFAH2, RAD54L, PLLP, OR1D5,
ZBTB2, TTC23L, IFNAR1, MEN1, MRPS27, UBE2S, TESK2, MIDN, TUBA1C, FBXO47, PDE5A, TMPO, CSTF1, TRAPPC3, SLC19A2, ARL9, KATNAL1, SNX29, PRKAB2, MRPS35, MIR196B, CDKN1B, ZNF536, WNK1, NRP1,
PRNP, FOXN3-AS2, SH3BP4, FAM89A, EXO5, KDELR3, VPS45, SNORD88B, LARP1, USP3, GDNF, ST3GAL2, PART1, HYCC2, CECR2, SFMBT2, MIR1281, EIF4B, TTC39A, ADM, FBXO5, UBE2R2, ZNF175, KATNB1, ZFHX3,
SRSF3, CREB5, PARK7, HEXIM2, ARMC3, TRIM11, KIAA2013, LRFN3, DPY19L3, THAP9, FBXO17, FAT1, LRP12, MIR601, SEC23IP, TRIM27, CYB561D1, TAL2, CNOT1, GLP1R, NUP133, HECA, RSRC2, PLS3, GALNT4,
PRSS16, GCM1, DBNDD2, SORBS1, EPHA7, ALDH7A1, TTLL2, TBC1D7, SCYL3, DEDD2, PITPNC1, MXI1, DISC1, MIR620, EXPH5, HYLS1, SIRT1, CHMP4B, TBC1D5, ZKSCAN8, DST, SPR, CRK, RAI14, SGK1,
LCA5, KRAS, EML2, CCNL1, RPA2, CDC25A, LMNB2, SRSF11, COX7A1, ZNF623, ZFYVE1, BPNT1, PITX2, HMGN3, KDM3B, CROCC, GARS1, CDAN1, CKS1B, GNAL, CLIC6, SPAG6, CFLAR, EFNA5, SNORA80B,
ZNF184, CALHM6, NUSAP1, H1-2, CD180, MRPL48, TRIM33, LANCL2, CEBPA, RFX6, PPP1CC, NHLRC2, LPAR1, ATG4B, LHFPL2, ZNF609, NIPBL, TENT4A, DNAJC6, CREBL2, STAT1, NUDT16L2P, SERTAD3, TRIM10, TOR1AIP2,
HSPA8, TBCD, MIR554, PRKG1, C1QTNF12, PDLIM1, ZMYND11, SIL1, HSPA4, ACP4, PRR7, MCF2L, MIR130A, TEX14, NEDD9, SLC27A5, ACBD3, KLRK1, PIK3R2, RBBP5, ZDBF2, TTF2, HNRNPUL1, AP3S2, PLCXD2,
HES6, PGLYRP1, EXO1, CHRM5, ADAMTS6, BMS1, SETD6, BMF, SELENON, PPM1G, KLF4, MYLIP, MTUS1, AK3, EXOC2, RAF1, TOB2, DDX60L, GAD1, PDIK1L, H3-3A, SLC35B2, NVL, H2BC17, GLUL,
EVI5, NEO1, RPL22, LSR, HIBADH, INTS4, DCP2, UCHL5, TERC, MFAP3, ARL2, HNRNPU, SS18, TTC32, GALK1, EFNB2, GPX6, KATNA1, MAF1, FGD4, ADGRF5, SLIT2, SEMA4B, STRA6, GTF3C5,
SOBP, PDE11A, MED13, TAF15, CADM1, PTPRJ, DYRK1B, INO80D, NR3C2, AHRR, MTF2, LAPTM4A, LDB1, DCLRE1C, SYT15, ASPSCR1, HOOK1, EGLN1, ZNF362, CDKL1, GSK3A, DYNLRB2, SBNO1, PPM1H, PRKAG2,
PPP6R1, EPB41L4A-AS1, KBTBD2, GSG1, SACK1F, SSU72, NUP155, TPI1P3, PSEN2, ID2B, TRAFD1, ATP5PD, MIR615, PABPN1, NR2F2, NSFL1C, SMARCD2, SNTB1, ARHGEF1, EFNA4, ROBO1, ITGA4, DHPS, TLE6, NPHP4,
FZD1, STX8, MIR484, CAND1, ANK1, CMTM6, WDR7, RGS7, FOXP4, HP1BP3, FRMD4A, PRR12, EVPL, KDM5B, SUV39H2, FBXO28, UVRAG, PRSS12, MEF2A, LBR, YAF2, CENPA, APAF1, HNF1B, EDEM3,
GSPT1, SACK1A, ST13P4, ZNF252P, ZSCAN2, MIR193A, NAGLU, ZNF331, EPS15, TNPO2, ENAH, MAP3K21, MTMR6, CDC42EP2, COX20, RBMS1, NKAIN2, FBL, LMAN1, ZFP30, KANSL1, PRDM7, BMPR2, ZNF358, LUC7L3,
CHRD, RCVRN, SLC2A8, MAML3, KCNAB2, FNDC3A, PIK3R3, SPRY1, HAS2, KAT7, LYPD6, DCLK1, RNGTT, GPC3, FGFR2, CCNY, MIR1179, UBE2Q1, SH3GLB1, NFIA, WNT10A, CMTM4, DHRS7B, PRICKLE1, SLC33A2,
RASSF3, PRKD1, ITPR1, MSX2, PIP4P1, FCGR3A, PPP2R5C, CFAP45, JOSD1, APOBEC4, PDE4DIP, RBPJ, PHB2, PRSS42P, PLCL2, ID2, MMACHC, GCLC, LTO1, ARF6, GPC6, RNF144A, MIR548H4, NUMBL, ZNF385A,
GLB1L3, LIG3, MAFB, TSPAN3, KCNMA1, AKT2, PLCB2, SSBP2, CTTNBP2, PLXNA2, ICA1L, UNC5CL, EEF2K, SOCS2, TENM1, BEST3, BHLHA9, FAM81B, HOMER2, KIF23, GRHL3, LNPEP, KCNK1, RBM24, CAMK2D,
NEAT1, ZBTB41, BTBD10, SQSTM1, NKX6-2, HEXIM1, RNASE4, PARP16, MEIS1, IGF2BP3, DENND1A, WNT5A, SEMA4C, CDYL, DLC1, SCAND3, CAPZA1, SSPN, TOM1L2, CHD6, ANK2, TIAM2, PHF1, ERF, PIM1,
BCL11A, MORF4, ARHGAP15, GDAP2, TBC1D8, ADGRL1, RSBN1, OSBPL9, ZP2, STK11, ZFAT, MAST4, PTPRG, NME2P1, ZNF181, ZNF302, MLEC, TCP11L2, TOMM40, MREG, LYZL1, ACBD6, ECHDC3, MIOS, ERH,
MECOM, NKPD1, RSPO2, SACS, SMG5, TAF5, FBXL19-AS1, RPL13AP20, SNED1, PTAFR, TMSB4XP8, WNT6, SETD7, DYRK1A, ADD3, WNT16, TLE2, FRMD6, SLCO5A1, ZFAND3, SNIP1, CDCA3, MORF4L1, ATF7IP, CLTC,
EFEMP1, NOSTRIN, H2BC13, ACP6, POU3F2, NFATC4, ZBED5, SPP2, HEY2, CACNA2D1, FADS2, PMVK, TAB1, LRRTM4, CHI3L2, TRAF3IP2, SLC1A5, SERTAD2, JARID2, TMEM117, IL6ST, ATP5PO, CRYL1, KMT5A, QSER1,
PKD1, SNCA, TPD52L1, KLHL36, RTL9, RNF187, RALB, EXD2, BLTP3B, CLIC4, SIM1, PSG5, KLHL15, MPC2, TGIF1, CYP46A1, RHOU, CHP2, LTV1, KCNV2, ADAMTS18, CAPN2, GLI2, DIP2A, TMEM131,
HS2ST1, S100PBP, SMARCA2, NAALAD2, HPN, SEMA6A, ATF1, RPL13P5, CEP95, ZC3H4, TOP1P2, MYO6, PDE10A, DYNC1H1, GAS2L1, GNGT2, ST3GAL5, USP9X, TFCP2L1, WRNIP1, NEMF, HRK, MAP3K1, EIF2B3, MBOAT2,
NUCKS1, ADIPOR2, FAS-AS1, ZNF561, SLC4A3, NSG2, FRS2, MYO10, CXADR, MYO1B, SOWAHA, FN1, FBXO27, PAX9, LIN52, IFI6, TRADD, PPY, PCGF1, GRID1, BNIP2, PRMT5, GTF2A1, ASAH2, KIF2C,
IGF2BP1, MARK1, GAS1, PLCD3, PRKCA, GUCY1A1, RAB2A, GPR55, LTBP4, TMEM105, REEP3, HNRNPL, SVIL, TMEM17, LETMD1, MALAT1, SNAI1, ADD2, MME, ATPAF1, CCDC146, SIGLEC15, POGLUT3, SLC44A5, SMO,
AURKAIP1, SMNDC1, FOXD2, NHEJ1, ZNF407, TRIL, TAOK1, KRTAP5-11, NKX2-3, HIVEP2, TMBIM6, PPIAL4E, AKT3, ATP6V1G2, NFYC, PRDX1, SLC38A1, PLD4, ZDHHC14, TMEM106A, TIMM22, ATOSA, CCDC28A, GOLGA6A, SCGB1C1,
DUSP5, EMC9, FOXP1, DUSP6, RAET1G, MIA3, DFFA, RASEF, TET1, MAP3K7, UBE2E2, MDM4, POC5, TBL1XR1, DUS3L, PTK2, PTMA, CD300LB, ECHS1, LIG1, HLX, EPCAM, TOR1AIP1, ETV3L, THRAP3,
FAM110A, TNNI1, KLHDC9, ATP5IF1, PFKFB3, CDKN2C, FAM117B, MAP3K9, SF3A3, FOXJ3, JMJD4, SYDE2, SACK1B, CARD8, GRAMD2B, DUSP10, KGD4, DCAF7, GGNBP2, HMGA2, ARID1B, ARID3B, SEC11A, TBC1D3P2, KDM1A,
JOSD2, ATP13A3, ERICH6, CD109, NFE2L1, GALNT17, WDTC1, MARF1, DCT, ANP32A, MIR613, CH25H, ZDHHC20, HUWE1, FOXN2, TAAR9, ADGRF4, CYP1A2, GPR4, CEP350, KHK, IGF1R, ARK2C, TENT5A, SNORD56B,
MACF1, AAAS, MKI67, SSR1, GOLM1, FBXO22, NR5A2, RPS9, CLIC5, CDCA8, SENP6, MEOX1, MAP10, PPP6R3, CHST3, PAX6, RCSD1, GPATCH3, KMT2E-AS1, CDC42, IST1, GADD45B, NEDD4L, CLK3, MRPS33,
MIR1301, EPM2A, RNF217-AS1, PCYOX1L, MFF, U2AF2, ERRFI1, ULK1, GPR84, H1-9P, ARHGAP32, RNF217, UBC, ARL14, TBX3, GH1, RHOQ, REV3L, LCOR, RPS8, NUP98, FOXD1, CEP44, GNG8, TARBP1,
RIMKLA, RAB4A, CYP2A6, CA5A, MDFIC, HS1BP3, SCARNA2, S100A10, TNRC6C, TATDN1, CACNA2D3, PTPRH, IDH1, GLI1, PRIM1, GOSR2, USP24, RNF207, IPO11, LRR1, USP5, NR3C1, LEFTY2, GPBP1, MIR181A1,
HMG20A, BLVRB, ACTR10, SYP, TLX1, NSUN5P2, ACTN1, KDM5A, PAK4, PGAP1, ZNF345, MIR150, PLEKHG5, KPNA2, NELL2, PRDX4, SIRT4, NPM1, HAAO, POU6F2, NAV2, SPEN, ZNF780A, PATJ, LAMA4,
SCN4B, LINC00222, ANO6, ZNF227, PRR14, SCHIP1, MAMSTR, ITPKB, GGACT, RGS6, CCNT1, REPIN1, FAM20B, BRSK2, LMOD3, CWF19L1, SRCAP, POLR3GL, KIF13B, HGF, PPP2R5A, LHFPL6, TAB2, TIPE1, E2F7,
MDH1, LAMA3, SEPHS2, MEIS2, EXTL2, TRIM41, EIF5, HCG27, LINC01312, SIKE1, CIT, ESYT1, FCGR2A, ARHGAP20, SMG7, PLK4, CLUH, DHX40, PBX1, CNN3, ZNF846, LGMN, LHCGR, SNORA59A, CCDC6,
NOC3L, GORASP2, MAP3K5, ZNF507, ABCB10, CD300A, ADGRL2, POU5F2, CCNF, UBE3D, BAHCC1, MIR1915, PMF1, CYP2R1, TFAP4, DCDC2, NR4A3, CALY, BHLHE41, HSPB1, P3H2, SEMA3C, OAZ1, WT1, MIR152,
ZBTB16, SLIT1, PHB1, ZNF580, UHRF1, SEMA6D, HNRNPA3, HES1, FYN, WEE1, FCRL5, METTL16, MTNR1B, ADGRB2, KRT8, FBXO34, RRBP1, SOCS3, H2BC11, PRSS22, CALM1, HSF2, EDIL3, PPT1, E2F6,
ATF7IP2, MAN1A2, LAMB1, CABLES1, BCORL1, SERTAD1, THEMIS, SLC1A1, PLEKHM3, ARHGEF10L, GCNT2, AMOTL1, COX4I2, ACAP3, MPZL1, ENPP2, FOXC1, ZBTB32, SIM2, EPRS1, MYL12B, STAM2, EZR, IFNLR1, OSBP,
MARK4, LRP3, ZFX, THAP2, TIAM1, FGF9, NEUROD2, PTP4A2, KRT42P, ECT2, PTTG2, SEL1L, ZNF384, OCLN, SDC3, HOXB13, MGAT5B, FILIP1L, MAZ, DNAJC12, ZNF790, ZSCAN23, IMP3, AFG1L, IRS1,
CCN6, CCDC88C, FMN2, GMDS, KLHL8, ZNF516, NARS1, FOXK2, ARHGAP17, CTSC, AACS, LRRFIP1, SLAMF7, ENC1, TUSC3, FAM181A, SECTM1, RIPOR1, SH3RF1, KRCC1, NAV1, TRA2A, ZBTB45, TUBA1B, LEMD3,
USP25, NRP2, ZNF23, MIR1976, NPHP1, PTP4A1, TNNT1, ZNF503, TRPS1, ANKRD46, GARRE1, REP15, IMPA2, NCOA7, BICD1, PCDH18, RABGAP1L, SLN, CAP2, ATG5, CRADD, ARHGEF12, DNAH2, SNORD104, KMT2A,
LSM14A, SPRED2, KCNK6, USP12, SAXO1, KCTD6, SFPQ, FBXO42, CD300LF, ARID5B, MIR1305, VAV3, PRX, ARL15, MIR21, IRF8, RUNX2, LMNA, EYA1, RGS9, NTN3, ARHGAP26, TMTC3, SESN1, CRY1,
LINC01138, GPN3, SRCIN1, KDM4C, CYP1B1, ISYNA1, NR2F1-AS1, RNU12, NOLC1, JADE1, NEDD4, LMO7, ZBTB40, CORO6, COXFA4L2, IBTK, EDN2, ANKRA2, MIR193B, VAPA, ZNF311, CNP, ARMC7, FAM184B, ATE1,
MBD6, ATXN1, HOXD3, NT5DC1, BICRA, LSM5, IGFL4, MICB, PABPC1P2, PLA2R1, HNRNPA0, EPB41, AK2, TES, MRPL24, ZNF213, PRODH2, WDR74, HERC2, PPIB, SIX1, SCNM1, SOS1, PLEKHG2, DDX50,
LPIN1, ZNF582, RERE, CMPK2, SPHK1, PCBP1, RGS12, ZNF608, HJV, CNFN, SRSF10, OSBPL6, FHOD3, CDK5RAP3, TGIF2, CDC27, BCOR, HMGN2, MIR1203, GRAP, LMO4, BBC3, RBM15, TMCO1, ADGRL4,
HOXA13, LCMT1, MIR9-2, AJUBA, LINC00173, KDM6B, NFE2, DNAJC15, SOCS6, SIPA1L3, HES4, FKBP5, WDR81, NFIB, FABP2, PTPRA, CYSLTR2, LRIG3, SATB2, ANXA2P3, MIR198, UROD, TRIM7, BLM, GOLIM4,
BRD2, ERC1, SSBP3, ARMC5, IMPACT, VESTAR, BTG3, ACKR2, UBXN11, MIR760, ZNF782, EHD3, ZNF770, PTPRS, BEND6, MDM2, FAM168A, SREK1, NUDT4, ARHGEF17, DEPDC1, ACOT11, TSPYL2, PHACTR1, GSTO1,
PTPN4, NR2F1, CETN3, TGDS, RAB3C, PCNX2, CNTRL, GNL1, ZNF24, WDR64, GLCE, NOSIP, CALCR, YPEL5, IQGAP3, CMKLR2, ENPEP, ZZZ3, PPP1R12A, LYST, SIX2, KMT2B, MEX3A, AUTS2, TCF4,
MARCKS
